Organism: Caenorhabditis elegans
Source: WormBase anatomy annotations

Genes expressed here (4):
- pal-1 (Homeobox protein pal-1): WBPaper00004499
- hlh-2 (Helix-loop-helix protein hlh-2): WBPaper00002826
- nhr-2 (Nuclear hormone receptor family member nhr-2): WBPaper00002779
- hcp-3 (Histone H3-like centromeric protein hcp-3): uncertain, WBPaper00005281

Genes expressed here: WBPaper00040986 (22):
lin-26, egl-27, hlh-1, ceh-21, ceh-43, R144.3, mab-5, elt-6, ceh-41, C25D7.10, myrf-2, attf-4, sdz-28, rad-54.L2, cdc-5L, tbx-8, die-1, tlp-1, sup-37, swsn-7, nhr-49, dsl-1

Structure: Cpppp
embryonic cell
Identifier: WBbt:0006059
Parent terms: is a embryonic cell
